Myxococcus fulvus: curated Gene Ontology annotations
Source: UniProt-GOA
Evidence codes: EXP inferred from experiment; IDA direct assay

toxin biosynthetic process (biological process, GO:0009403)
- tam (Tyrosine 2,3-aminomutase): involved in, IDA PMID:19222035

L-tyrosine 2,3-aminomutase activity (molecular function, GO:0050368)
- tam: enables, IDA PMID:19222035

ammonia-lyase activity (molecular function, GO:0016841)
- tam: enables, IDA PMID:19222035

histidine ammonia-lyase activity (molecular function, GO:0004397)
- tam: NOT enables, IDA PMID:19222035

tyrosine ammonia-lyase activity (molecular function, GO:0052883)
- tam: enables, EXP PMID:19222035
